Phenotype: Hyperargininemia
Species: Homo sapiens
Database: Human Phenotype Ontology gene annotations
Description: An increased amount of arginine levels in the blood.
Identifier: HP:0500153
Synonyms: High blood arginine levels; Increased blood arginine concentration
Parent terms: is a Abnormal circulating arginine concentration

Genes with this phenotype in their diseases (2):
- ARG1 (arginase 1): arginase deficiency (OMIM:207800, 12/12)
- SLC25A13 (solute carrier family 25 member 13): neonatal intrahepatic cholestasis due to citrin deficiency (OMIM:605814, 3/3); citrullinemia, type II, adult-onset (OMIM:603471)
